Phenotype: increased myoepithelioma incidence
Species: Mus musculus
Database: Mouse Genome Informatics, Mammalian Phenotype annotations of single-gene genotypes
Description: greater than the expected occurrence of a benign tumor of myoepithelial cells, occurring in a specific population in a given time period
Identifier: MP:0012043
Synonyms: increased benign myoepithelial tumor incidence; increased benign myoepithelial tumour incidence; increased myoepithelial adenoma incidence
Parent terms: is a increased classified tumor incidence

Genes whose perturbation gives this phenotype (1):
- Met (met proto-oncogene, receptor tyrosine kinase): Met<tm4Gvw>/Met<+> PMID:19567831
